# prothoracic leg tarsal taste bristle 5s

Organism: Drosophila melanogaster
Source: Alliance of Genome Resources curated wild-type expression

Short taste bristle of tarsal segment 5 of the prothoracic leg. It is located proximal to bristle 5v on the ventral tarsal segment 5. One is found on the medial side of the leg and one on the lateral side. It responds to the widest array of tastants of any prothoracic leg taste bristle present in the female, including sugars, bitter compounds and amino acids.

Genes expressed here (2):
- Obp57e (Odorant-binding protein 57e): (adult stage, in situ reporter) PMID:20637846
- Obp57d (Odorant-binding protein 57d): (adult stage, in situ reporter) PMID:20637846

Identifier: FBbt:00048186
Parent terms: is a prothoracic leg tarsal taste bristle; part of tarsal segment 5
